PMC9538974-JCB 202111137 TableS3.xlsx-AD16 EX527 Down Genes GO BP-Unnamed 25
Homo sapiens, Enrichr library Rummagene signatures

Study: PMC9538974
Set type: gene sets mined from supplementary tables of open-access papers
Resource: https://rummagene.com/

Labelled down (17):
- ABCC2 (ATP binding cassette subfamily C member 2)
- ADH4 (alcohol dehydrogenase 4 (class II), pi polypeptide)
- ANGPT1 (angiopoietin 1)
- COL11A1 (collagen type XI alpha 1 chain)
- COL1A2 (collagen type I alpha 2 chain)
- COL3A1 (collagen type III alpha 1 chain)
- GGT5 (gamma-glutamyltransferase 5)
- IDH1 (isocitrate dehydrogenase (NADP(+)) 1)
- ITIH1 (inter-alpha-trypsin inhibitor heavy chain 1)
- NPR1 (natriuretic peptide receptor 1)
- PCK1 (phosphoenolpyruvate carboxykinase 1)
- PNP (purine nucleoside phosphorylase)
- PSMB2 (proteasome 20S subunit beta 2)
- RDH10 (retinol dehydrogenase 10)
- SNAI1 (snail family transcriptional repressor 1)
- THEM4 (thioesterase superfamily member 4)
- VCAM1 (vascular cell adhesion molecule 1)
